Relations of Homo sapiens KAZN in MSigDB transcription factor motif sets, through Pathway Commons

KAZN has its expression controlled by JUN; SMAD4; TCF3; ZIC1; ZIC3.